Organism: Xenopus tropicalis
Source: Gene Ontology annotations
Aspect: biological process
Evidence codes: IBA biological aspect of ancestor

Genes annotated directly (2):
- gas2l1 (growth arrest specific 2 like 1): involved in, IBA
- gas2l2 (growth arrest specific 2 like 2): involved in, IBA

GO term: protein localization to microtubule plus-end
A process in which a protein is transported to, or maintained in, a location at a microtubule plus-end.
Identifier: GO:1904825
Synonyms: protein localisation to microtubule plus-end
Parent terms: is a protein localization to microtubule end
